Gene set: decreased bone mineral content
Species: Mus musculus (genes given as human orthologs)
Database: Harmonizome dataset MPO Gene-Phenotype Associations
Description: reduction in the amount (usually in grams/cm) of bone mineral divided by a bone-scanned area (Mammalian Phenotype Ontology, MP_0010124)
Link: http://www.informatics.jax.org/searches/Phat.cgi?id=MP:0010124
Set type: phenotype
Association: gene-phenotype associations from phenotyping studies of knockout mice
Measurement: association by various assays depending on phenotype

Genes (102):
- ABCB4 (ATP binding cassette subfamily B member 4)
- ACAP3 (ArfGAP with coiled-coil, ankyrin repeat and PH domains 3)
- ACP2 (acid phosphatase 2, lysosomal)
- ADH5 (alcohol dehydrogenase 5 (class III), chi polypeptide)
- AGL (amylo-alpha-1,6-glucosidase and 4-alpha-glucanotransferase)
- ALDH2 (aldehyde dehydrogenase 2 family member)
- ALG13 (ALG13 UDP-N-acetylglucosaminyltransferase subunit)
- APOBEC2 (apolipoprotein B mRNA editing enzyme catalytic subunit 2)
- ARL4D (ARF like GTPase 4D)
- ASPA (aspartoacylase)
- BACH2 (BACH transcriptional regulator 2)
- BAZ1B (bromodomain adjacent to zinc finger domain 1B)
- BBS5 (Bardet-Biedl syndrome 5)
- BBX (BBX high mobility group box domain containing)
- BGN (biglycan)
- BRPF1 (bromodomain and PHD finger containing 1)
- BTRC (beta-transducin repeat containing E3 ubiquitin protein ligase)
- CADM1 (cell adhesion molecule 1)
- CHSY1 (chondroitin sulfate synthase 1)
- CISD2 (CDGSH iron sulfur domain 2)
- CLDN18 (claudin 18)
- CLSTN3 (calsyntenin 3)
- COL10A1 (collagen type X alpha 1 chain)
- COL1A1 (collagen type I alpha 1 chain)
- COL1A2 (collagen type I alpha 2 chain)
- COL7A1 (collagen type VII alpha 1 chain)
- CPAP (centrosome assembly and centriole elongation protein)
- DAAM2 (dishevelled associated activator of morphogenesis 2)
- DDR2 (discoidin domain receptor tyrosine kinase 2)
- DEGS1 (delta 4-desaturase, sphingolipid 1)
- DMXL2 (Dmx like 2)
- DNASE1L2 (deoxyribonuclease 1 like 2)
- ELMOD1 (ELMO domain containing 1)
- ENPP1 (ectonucleotide pyrophosphatase/phosphodiesterase 1)
- ESR1 (estrogen receptor 1)
- FAM20C (FAM20C golgi associated secretory pathway kinase)
- FARSA (phenylalanyl-tRNA synthetase subunit alpha)
- FGF2 (fibroblast growth factor 2)
- GHR (growth hormone receptor)
- GJA1 (gap junction protein alpha 1)
- GNA11 (G protein subunit alpha 11)
- GPR65 (G protein-coupled receptor 65)
- GRIN2D (glutamate ionotropic receptor NMDA type subunit 2D)
- GRM1 (glutamate metabotropic receptor 1)
- HDAC8 (histone deacetylase 8)
- ID1 (inhibitor of DNA binding 1)
- IL10 (interleukin 10)
- IRS1 (insulin receptor substrate 1)
- KCNJ16 (potassium inwardly rectifying channel subfamily J member 16)
- KITLG (KIT ligand)
- KLF10 (KLF transcription factor 10)
- KMT5B (lysine methyltransferase 5B)
- LAMC2 (laminin subunit gamma 2)
- LMNA (lamin A/C)
- LRP2 (LDL receptor related protein 2)
- MAPKAPK2 (MAPK activated protein kinase 2)
- MAPKBP1 (mitogen-activated protein kinase binding protein 1)
- MCPH1 (microcephalin 1)
- MECOM (MDS1 and EVI1 complex locus)
- MIGA2 (mitoguardin 2)
- MRAP2 (melanocortin 2 receptor accessory protein 2)
- MTSS1 (MTSS I-BAR domain containing 1)
- MYO7A (myosin VIIA)
- MYSM1 (Myb like, SWIRM and MPN domains 1)
- NBEAL2 (neurobeachin like 2)
- NHERF1 (NHERF family PDZ scaffold protein 1)
- NR1H4 (nuclear receptor subfamily 1 group H member 4)
- NSUN2 (NOP2/Sun RNA methyltransferase 2)
- PEDS1 (plasmanylethanolamine desaturase 1)
- PHEX (phosphate regulating endopeptidase X-linked)
- PHF20 (PHD finger protein 20)
- PIAS2 (protein inhibitor of activated STAT 2)
- PLS3 (plastin 3)
- PRDM4 (PR/SET domain 4)
- PRDM5 (PR/SET domain 5)
- PRMT3 (protein arginine methyltransferase 3)
- PRPSAP2 (phosphoribosyl pyrophosphate synthetase associated protein 2)
- PTPN2 (protein tyrosine phosphatase non-receptor type 2)
- PTPN6 (protein tyrosine phosphatase non-receptor type 6)
- PYY (peptide YY)
- RETREG3 (reticulophagy regulator family member 3)
- SACK1G (scaffolding CK1 anchoring protein G)
- SCN3B (sodium voltage-gated channel beta subunit 3)
- SERINC3 (serine incorporator 3)
- SFRP1 (secreted frizzled related protein 1)
- SFRP2 (secreted frizzled related protein 2)
- SLC20A2 (solute carrier family 20 member 2)
- SLC25A21 (solute carrier family 25 member 21)
- SLC38A10 (solute carrier family 38 member 10)
- SLC40A1 (solute carrier family 40 member 1)
- SMN1 (survival of motor neuron 1, telomeric)
- SMS (spermine synthase)
- SPARC (secreted protein acidic and cysteine rich)
- THRA (thyroid hormone receptor alpha)
- TNIK (TRAF2 and NCK interacting kinase)
- TRAM2 (translocation associated membrane protein 2)
- TTLL4 (tubulin tyrosine ligase like 4)
- TWSG1 (twisted gastrulation BMP signaling modulator 1)
- UBE3B (ubiquitin protein ligase E3B)
- UMOD (uromodulin)
- VANGL2 (VANGL planar cell polarity protein 2)
- ZCCHC14 (zinc finger CCHC-type containing 14)
